# hereditary spastic paraplegia 6

Organism: Danio rerio
Source: Alliance of Genome Resources disease annotations
Evidence codes: IEA electronic annotation

A hereditary spastic paraplegia that is usually characterized by rapidly progressive and severe spastic paraplegia and has material basis in mutation in the NIPA1 gene on chromosome 15q11.2.

Associated genes (1):
- nipa1 (NIPA magnesium transporter 1): implicated via orthology, IEA based on NIPA1 (Hsa)

Identifier: DOID:0110811
Synonyms: autosomal dominant familial spastic paraplegia type 3; autosomal dominant spastic paraplegia 6; autosomal dominant spastic paraplegia type 6; familial spastic paraplegia, autosomal dominant 3; FSP3; NIPA1-related condition
Parent terms: is a autosomal dominant disease; is a hereditary spastic paraplegia
